Organism: Homo sapiens
Source: miEAA, miRTarBase mature

microRNAs (3):
hsa-miR-16-5p hsa-miR-26b-5p hsa-miR-335-5p

microRNA set: IL36RN
